SUV39H2
Homo sapiens, miEAA, NPInter mature

microRNAs (12):
- hsa-miR-342-3p
- hsa-miR-664a-3p
- hsa-miR-181b-5p
- hsa-miR-569
- hsa-miR-144-3p
- hsa-miR-2053
- hsa-miR-323a-3p
- hsa-miR-493-3p
- hsa-miR-16-1-3p
- hsa-miR-383-5p
- hsa-miR-4257
- hsa-miR-181d-5p
